# decreased hemoglobin content

Organism: Mus musculus
Source: Mouse Genome Informatics, Mammalian Phenotype annotations of single-gene genotypes

decrease in the total hemoglobin content in the circulating blood

Genes whose perturbation gives this phenotype (290):
- Hoxb4: Hoxb4<tm1.1Karl>/Hoxb4<tm1.1Karl> PMID:14962901
- Sytl1 (synaptotagmin-like 1): Sytl1<tm1a(KOMP)Wtsi>/Sytl1<tm1a(KOMP)Wtsi>
- Lgmn: Lgmn<tm1Ihn>/Lgmn<tm1Ihn> PMID:19106291
- Rnf168 (ring finger protein 168): Rnf168<tm2b(EUCOMM)Hmgu>/Rnf168<tm2b(EUCOMM)Hmgu>
- B4galt1: B4galt1<tm1Yiw>/B4galt1<tm1Yiw> PMID:12714507
- Rhbdl2: Rhbdl2<tm1b(KOMP)Wtsi>/Rhbdl2<tm1b(KOMP)Wtsi>
- Ddost: Ddost<tm1.1(KOMP)Vlcg>/Ddost<+>
- Tent5c: Tent5c<em1Adki>/Tent5c<em1Adki> PMID:28931820; Tent5c<em1Hncs>/Tent5c<em1Hncs> PMID:31087039
- Slc4a4: Slc4a4<tm1.1Slin>/Slc4a4<tm1.1Slin> PMID:21228764
- Gt(ROSA)26Sor: Gt(ROSA)26Sor<tm3.1(CAG-Il17a)Awai>/Gt(ROSA)26Sor<+> PMID:19075395; Gt(ROSA)26Sor<tm1.1(Aco1*)Mwh>/Gt(ROSA)26Sor<tm1.1(Aco1*)Mwh> PMID:23455710
- Ciapin1: Ciapin1<tm1Yzka>/Ciapin1<tm1Yzka> PMID:14970183
- Lyn: Lyn<tm1b(EUCOMM)Hmgu>/Lyn<tm1b(EUCOMM)Hmgu>
- Itch: Itch<tm1b(EUCOMM)Hmgu>/Itch<tm1b(EUCOMM)Hmgu>
- Tnip1: Tnip1<Gt(E059E05)Wrst>/Tnip1<Gt(E059E05)Wrst> PMID:22011580; Tnip1<tm1b(EUCOMM)Hmgu>/Tnip1<tm1b(EUCOMM)Hmgu>
- Actr8: Actr8<tm1.1(KOMP)Vlcg>/Actr8<+>
- Klk10 (kallikrein related-peptidase 10): Klk10<em1(IMPC)Ccpcz>/Klk10<em1(IMPC)Ccpcz>
- Hyal2: Hyal2<tm1.1Bfla>/Hyal2<tm1.1Bfla> PMID:18772348
- Naaa: Naaa<tm1a(KOMP)Wtsi>/Naaa<tm1a(KOMP)Wtsi>
- Chd7: Chd7<tm2a(EUCOMM)Wtsi>/Chd7<+> PMID:36232804
- Dynlt4: Dynlt4<tm1e(EUCOMM)Wtsi>/Dynlt4<tm1e(EUCOMM)Wtsi>
- Lca5l (Leber congenital amaurosis 5-like): Lca5l<em1(IMPC)Ics>/Lca5l<em1(IMPC)Ics>
- Hba-a1: Hba-a1<tm1Ywk>/Hba-a1<tm1Ywk> PMID:8781443
- Usp54: Usp54<tm1b(KOMP)Wtsi>/Usp54<tm1b(KOMP)Wtsi>
- Esd: Esd<em1(IMPC)J>/Esd<em1(IMPC)J>
- Podxl: Podxl<em1(IMPC)H>/Podxl<+>
- C2cd4b: C2cd4b<em1(IMPC)Wtsi>/C2cd4b<em1(IMPC)Wtsi>
- Rhpn1: Rhpn1<tm1b(KOMP)Wtsi>/Rhpn1<tm1b(KOMP)Wtsi>
- Adgrf5: Adgrf5<tm1b(KOMP)Wtsi>/Adgrf5<tm1b(KOMP)Wtsi>
- Sod1: Sod1<tm1Cep>/Sod1<tm1Cep> PMID:11493445
- Mysm1: Mysm1<tm1a(KOMP)Wtsi>/Mysm1<tm1a(KOMP)Wtsi>
- Il10rb: Il10rb<tm1Agt>/Il10rb<tm1Agt> PMID:9463407
- Prkab1 (protein kinase, AMP-activated, beta 1 non-catalytic subunit): Prkab1<tm1b(KOMP)Wtsi>/Prkab1<tm1b(KOMP)Wtsi>; Prkab1<tm1a(KOMP)Wtsi>/Prkab1<tm1a(KOMP)Wtsi>; Prkab1<tm1b(KOMP)Wtsi>/Prkab1<tm1b(KOMP)Wtsi> PMID:27666489
- Tmod2: Tmod2<tm1b(KOMP)Wtsi>/Tmod2<tm1b(KOMP)Wtsi>
- Eif2b3: Eif2b3<tm1b(EUCOMM)Hmgu>/Eif2b3<+>
- Erfe: Erfe<tm1Lex>/Erfe<tm1Lex> PMID:24880340; Erfe<tm1Lex>/Erfe<+> PMID:24880340
- Lats1: Lats1<em1(IMPC)H>/Lats1<em1(IMPC)H>
- Commd9: Commd9<tm1b(KOMP)Wtsi>/Commd9<+>
- Clec1b: Clec1b<tm1Lex>/Clec1b<tm1Lex> PMID:20562862
- Slc20a1: Slc20a1<tm1Lbek>/Slc20a1<tm1Lbek> PMID:20161774
- Rasa3: Rasa3<scat>/Rasa3<scat> PMID:33370780
- Gpr142: Gpr142<tm1.1(KOMP)Vlcg>/Gpr142<tm1.1(KOMP)Vlcg>
- Cp (ceruloplasmin): Cp<tm1b(KOMP)Wtsi>/Cp<tm1b(KOMP)Wtsi>
- Ehf: Ehf<em1(IMPC)Kmpc>/Ehf<em1(IMPC)Kmpc>
- Trip13: Trip13<tm1.1(KOMP)Vlcg>/Trip13<tm1.1(KOMP)Vlcg>
- Steap3: Steap3<tm1.1Mdf>/Steap3<tm1.1Mdf> PMID:16227996; Steap3<fred>/Steap3<fred> PMID:18955558; Steap3<tm1b(EUCOMM)Hmgu>/Steap3<+>; 1 more
- Med10: Med10<em1(IMPC)J>/Med10<+>
- Mir144: Mir144/Mir451a<tm1.1Mjwe>/Mir144/Mir451a<tm1.1Mjwe> PMID:20679398; Mir144/Mir451a<tm1.2Doca>/Mir144/Mir451a<tm1.2Doca> PMID:20513743
- Nfe2: Nfe2<tm1Sho>/Nfe2<tm1Sho> PMID:7774011
- Adipor1: Adipor1<tm1b(EUCOMM)Hmgu>/Adipor1<tm1b(EUCOMM)Hmgu>
- Mpl: Mpl<hlb219>/Mpl<hlb219> PMID:19059699; Mpl<hlb219>/Mpl<+> PMID:19059699
- Fbxo11: Fbxo11<tm2b(EUCOMM)Wtsi>/Fbxo11<+>
- Cfh: Cfh<tm1.1Song>/Cfh<tm1.1Song> PMID:28057640
- Zc3h13: Zc3h13<em1(IMPC)J>/Zc3h13<+>
- Tmem256: Tmem256<tm1.1(KOMP)Vlcg>/Tmem256<tm1.1(KOMP)Vlcg>
- Gna11: Gna11<tm1a(EUCOMM)Wtsi>/Gna11<tm1a(EUCOMM)Wtsi>; Gna11<tm1b(EUCOMM)Wtsi>/Gna11<tm1b(EUCOMM)Wtsi>
- Cibar1: Cibar1<tm1b(KOMP)Wtsi>/Cibar1<tm1b(KOMP)Wtsi>
- Aldh9a1: Aldh9a1<tm1b(KOMP)Wtsi>/Aldh9a1<tm1b(KOMP)Wtsi>
- Ppp1r15b: Ppp1r15b<tm1Dron>/Ppp1r15b<tm1Dron> PMID:19181853
- Thra: Thra<em1Ffla>/Thra<+> PMID:29205102; Thra<em2Ffla>/Thra<+> PMID:29205102
- Ctsa: Ctsa<tm2b(EUCOMM)Hmgu>/Ctsa<tm2b(EUCOMM)Hmgu>
- Mpv17: Mpv17/Mpv17 PMID:1696177
- Lsm14a: Lsm14a<tm1b(KOMP)Wtsi>/Lsm14a<+>
- Cd47: Cd47<tm1Fpl>/Cd47<tm1Fpl> PMID:18453616
- Gba1: Gba1<tm1Rlp>/Gba1<tm1Rlp> PMID:11994410
- Nfe2l2: Nfe2l2<tm1Ywk>/Nfe2l2<tm1Ywk> PMID:15210949
- Lama4: Lama4<tm1Ktry>/Lama4<tm1Ktry> PMID:11809810
- Emcn: Emcn<em1(IMPC)Wtsi>/Emcn<em1(IMPC)Wtsi>
- Cdk12: Cdk12<em1(IMPC)Tcp>/Cdk12<+>
- Hlb304: Hlb304/?
- Klhl18 (kelch-like 18): Klhl18<tm1a(KOMP)Wtsi>/Klhl18<tm1a(KOMP)Wtsi>
- Spp1 (secreted phosphoprotein 1): Spp1<tm1Blh>/Spp1<tm1Blh> PMID:18174176
- Thap11: Thap11<em1Poche>/Thap11<em1Poche> PMID:35013307
- Snrnp40: Snrnp40<em1Btlr>/Snrnp40<swp> PMID:31427773
- Ndufv1: Ndufv1<tm1.1(KOMP)Vlcg>/Ndufv1<+>
- Prpf40a (pre-mRNA processing factor 40A): Prpf40a<em1(IMPC)J>/Prpf40a<+>
- Camsap3: Camsap3<tm1a(EUCOMM)Wtsi>/Camsap3<+>
- Abcb4: Abcb4<em1(IMPC)H>/Abcb4<em1(IMPC)H>
- Itgb3: Itgb3<tm1Hyn>/Itgb3<tm1Hyn> PMID:9916135; Itgb3<tm1Mgin>/Itgb3<tm1Mgin> PMID:17627302
- Epas1: Epas1<tm1b(EUCOMM)Hmgu>/Epas1<+>
- Cdc42: Cdc42<tm1b(EUCOMM)Hmgu>/Cdc42<+>
- Hmox1: Hmox1<tm1Poss>/Hmox1<tm1Poss> PMID:9380735
- Pik3c2a: Pik3c2a<Gt(OST288105)Lex>/Pik3c2a<Gt(OST288105)Lex> PMID:20974805
- C9orf72: C9orf72<tm1Lagi>/C9orf72<tm1Lagi> PMID:27112497
- Lpin2: Lpin2<tm1Reue>/Lpin2<tm1Reue> PMID:22908270; Lpin2<tm1b(KOMP)Wtsi>/Lpin2<tm1b(KOMP)Wtsi>
- Sf3b1 (splicing factor 3b, subunit 1): Sf3b1<tm1Hko>/Sf3b1<+> PMID:25481243
- Zfp574 (zinc finger protein 574): Zfp574<em1Btlr>/Zfp574<em1Btlr> PMID:39047044
- Ovol1: Ovol1<tm1b(KOMP)Wtsi>/Ovol1<+>
- Foxp3: Foxp3<sf>/Y PMID:2053595; Foxp3<sf>/Y PMID:2320565
- Arhgef4: Arhgef4<tm1a(KOMP)Wtsi>/Arhgef4<tm1a(KOMP)Wtsi>
- Heph: Heph<sla>/Heph<sla> PMID:5903585; Heph<sla>/Y PMID:708646; Heph<sla>/Heph<sla> PMID:708646; 1 more
- Pbx4: Pbx4<em2Hncs>/Pbx4<em2Hncs> PMID:38230761
- Duoxa2: Duoxa2<tm1b(KOMP)Wtsi>/Duoxa2<tm1b(KOMP)Wtsi>
- Atp4a: Atp4a<m1Btlr>/Atp4a<m1Btlr> PMID:21976678
- Klhl3: Klhl3<tm1b(KOMP)Wtsi>/Klhl3<tm1b(KOMP)Wtsi>
- Rbm38: Rbm38<tm1.1Xch>/Rbm38<tm1.1Xch> PMID:25512531
- Hprt1: Hprt1<tm1a(EUCOMM)Hmgu>/Hprt1<tm1a(EUCOMM)Hmgu>
- Hk1: Hk1<dea>/Hk1<dea> PMID:11783948
- Golga3: Golga3<tm1b(EUCOMM)Hmgu>/Golga3<tm1b(EUCOMM)Hmgu>
- Polg: Polg<tm1.1Lrsn>/Polg<tm1.1Lrsn> PMID:15164064; Polg<tm1Prol>/Polg<tm1Prol> PMID:19734452
- Col4a3: Col4a3<tm1b(EUCOMM)Wtsi>/Col4a3<tm1b(EUCOMM)Wtsi>
- Gpr22: Gpr22<tm1b(KOMP)Wtsi>/Gpr22<tm1b(KOMP)Wtsi>
- Txlna (taxilin alpha): Txlna<tm1b(EUCOMM)Hmgu>/Txlna<+>
- Ggct: Ggct<em1.2Smoc>/Ggct<em1.2Smoc> PMID:34409610
- Mrps18c: Mrps18c<tm1.1(KOMP)Vlcg>/Mrps18c<+>
- Pacsin2: Pacsin2<tm1b(EUCOMM)Hmgu>/Pacsin2<tm1b(EUCOMM)Hmgu>
- Ptch2: Ptch2<tm1Dgen>/Ptch2<tm1Dgen>
- Cog6: Cog6<tm1a(EUCOMM)Wtsi>/Cog6<tm1a(EUCOMM)Wtsi>
- Rhd: Rhd<tm1a(EUCOMM)Wtsi>/Rhd<tm1a(EUCOMM)Wtsi>
- Ank1: Ank1<nb>/Ank1<nb>; Ank1<Rbc2>/Ank1<Rbc2> PMID:19179303; Ank1<nb>/Ank1<nb> PMID:6763106; 2 more
- Kctd1: Kctd1<Mhdahst014>/Kctd1<+> PMID:28818080
- Epb42: Epb42<tm1Llp>/Epb42<tm1Llp> PMID:10359562
- Hbb: Hbb<tm1Tow>/Hbb<+> PMID:7568113; Hbb<tm2Unc>/Hbb<+> PMID:9490703
- Rnf24: Rnf24<em1(IMPC)J>/Rnf24<em1(IMPC)J>
- Plekhm2: Plekhm2<tm1a(EUCOMM)Wtsi>/Plekhm2<tm1a(EUCOMM)Wtsi>
- Il12rb1: Il12rb1<tm1b(KOMP)Wtsi>/Il12rb1<tm1b(KOMP)Wtsi>
- Nsun5: Nsun5<tm2b(EUCOMM)Wtsi>/Nsun5<tm2b(EUCOMM)Wtsi>
- Syn3: Syn3<tm1.1(KOMP)Vlcg>/Syn3<tm1.1(KOMP)Vlcg>
- Sin3b (transcriptional regulator, SIN3B (yeast)): Sin3b<tm1.2Rdp>/Sin3b<tm1.2Rdp> PMID:18332431
- Tex261: Tex261<tm1b(EUCOMM)Wtsi>/Tex261<tm1b(EUCOMM)Wtsi>
- Gnl1: Gnl1<em1(IMPC)Tcp>/Gnl1<em1(IMPC)Tcp>
- Rpl5: Rpl5<Skax23-Jus>/Rpl5<+> PMID:34464976
- Trank1: Trank1<em1(IMPC)J>/Trank1<em1(IMPC)J>
- Magix: Magix<em1(IMPC)Hmgu>/Y
- Irgm1: Irgm1<em1(IMPC)Wtsi>/Irgm1<em1(IMPC)Wtsi>
- Smap1: Smap1<tm1.1Sata>/Smap1<tm1.1Sata> PMID:23434593
- Gpr146: Gpr146<em1(IMPC)H>/Gpr146<em1(IMPC)H>
- Bcl2l15: Bcl2l15<tm1b(EUCOMM)Hmgu>/Bcl2l15<tm1b(EUCOMM)Hmgu>
- Ttc7: Ttc7<hea>/Ttc7<hea> PMID:6678340; Ttc7<hea>/Ttc7<hea> PMID:15155459; Ttc7<fsn>/Ttc7<fsn> PMID:15155459
- Tmem97: Tmem97<tm1.1(KOMP)Vlcg>/Tmem97<tm1.1(KOMP)Vlcg>
- Disc1: Disc1<tm1(DISC1/DISC1FP1,DISC1FP1/DISC1,DISC1)Xzho>/Disc1<del> PMID:24908665
- Abcg8: Abcg8<tm1b(KOMP)Wtsi>/Abcg8<tm1b(KOMP)Wtsi>
- Slfn14: Slfn14<em1Nvm>/Slfn14<+> PMID:33496736
- Tal1: Tal1<tm1Por>/Tal1<tm1Por> PMID:18550854
- Dhx40: Dhx40<tm1b(KOMP)Wtsi>/Dhx40<tm1b(KOMP)Wtsi>
- Kitl: Kitl<Sl-1Neu>/Kitl<Sl-1Neu> PMID:8875893; Kitl<Sl-1Neu>/Kitl<+> PMID:8875893; Kitl<Sl-2Neu>/Kitl<Sl-2Neu> PMID:8875893; 1 more
- Asns: Asns<tm1a(EUCOMM)Wtsi>/Asns<tm1a(EUCOMM)Wtsi>
- Ric1 (RAB6A GEF complex partner 1): Ric1<tm1a(EUCOMM)Hmgu>/Ric1<tm1a(EUCOMM)Hmgu>
- Fech: Fech<m1Pas>/Fech<m1Pas> PMID:1939658
- Treml6: Trem6l<tm1b(KOMP)Wtsi>/Trem6l<tm1b(KOMP)Wtsi>
- Zc3h12a: Zc3h12a<tm1Aki>/Zc3h12a<tm1Aki> PMID:19322177
- Nemp1: Nemp1<em1(IMPC)Mbp>/Nemp1<em1(IMPC)Mbp>
- Naxe: Naxe<tm1b(EUCOMM)Hmgu>/Naxe<tm1b(EUCOMM)Hmgu>
- Hbb-b1: Hbb-b1<tm1Shs>/Hbb-b1<+> PMID:12458204
- Dkc1: Dkc1<tm1Ppp>/Y PMID:12522253
- Col4a2: Col4a2<ENU415>/Col4a2<+> PMID:17179069; Col4a2<ENU4003>/Col4a2<+> PMID:17179069; Col4a2<ENU4020>/Col4a2<+> PMID:17179069
- Arid3a: Arid3a<tm1b(KOMP)Wtsi>/Arid3a<+>
- hem4: hem4/hem4 PMID:12955145
- Pklr: Pklr<char4>/Pklr<char4> PMID:17466543; Pklr<slc>/Pklr<slc> PMID:17466543
- Kat14: Kat14<tm1a(KOMP)Wtsi>/Kat14<tm1a(KOMP)Wtsi>
- Klf3: Klf3<m1Cmhd>/Klf3<+> PMID:23874215
- Zfp36l2 (zinc finger protein 36, C3H type-like 2): Zfp36l2<tm2Pjb>/Zfp36l2<tm2Pjb> PMID:19633199
- Adora2a: Adora2a<em1(IMPC)H>/Adora2a<em1(IMPC)H>
- Gigyf2: Gigyf2<tm1b(EUCOMM)Wtsi>/Gigyf2<tm1b(EUCOMM)Wtsi>
- Mir146: Mir146<tm1.1Bal>/Mir146<tm1.1Bal> PMID:21576471; Mir146<tm2.1Bal>/Mir146<tm2.1Bal> PMID:21555486
- Agtr1a: Agtr1a<em1(IMPC)Rbrc>/Agtr1a<em1(IMPC)Rbrc>
- Ostm1: Ostm1<om>/Ostm1<om> PMID:23160729
- Dbnl: Dbnl<tm1b(KOMP)Wtsi>/Dbnl<tm1b(KOMP)Wtsi>
- Ikzf1 (IKAROS family zinc finger 1): Ikzf1<plstc>/Ikzf1<plstc> PMID:12871645
- Comt: Comt<tm1b(EUCOMM)Wtsi>/Comt<tm1b(EUCOMM)Wtsi>
- Gimap5: Gimap5<m1Btlr>/Gimap5<m1Btlr> PMID:20190135
- Adig: Adig<tm1.1(KOMP)Vlcg>/Adig<tm1.1(KOMP)Vlcg>
- Ndufs7: Ndufs7<tm1b(EUCOMM)Hmgu>/Ndufs7<+>
- Tpi1: Tpi1<a-m6Neu>/Tpi1<a-m6Neu> PMID:19220926
- Bola2 (bolA family member 2): Bola2<tm1(KOMP)Wtsi>/Bola2<tm1(KOMP)Wtsi>
- Kmt2a: Kmt2a<tm1Sjk>/Kmt2a<+> PMID:7477409
- Col4a1: Col4a1<Acso>/Col4a1<+> PMID:17179069; Col4a1<ENU911>/Col4a1<+> PMID:17179069; Col4a1<ENU4004>/Col4a1<+> PMID:17179069; 6 more
- Rreb1: Rreb1<tm1b(EUCOMM)Wtsi>/Rreb1<+>
- Ap4e1: Ap4e1<tm1a(KOMP)Wtsi>/Ap4e1<tm1a(KOMP)Wtsi>
- Irag1: Irag1<em1(IMPC)Ccpcz>/Irag1<em1(IMPC)Ccpcz>
- Pgc: Pgc<em1Hcz>/Pgc<em1Hcz> PMID:37291517
- Hddc2: Hddc2<em1(IMPC)H>/Hddc2<em1(IMPC)H>
- Cd59b (CD59b antigen): Cd59b<tm1Jha>/Cd59b<tm1Jha> PMID:12594949
- Zfp13: Zfp13<tm1a(EUCOMM)Hmgu>/Zfp13<tm1a(EUCOMM)Hmgu>
- Osm: Osm<tm1b(KOMP)Wtsi>/Osm<tm1b(KOMP)Wtsi>
- Fgfrl1: Fgfrl1<tm1.1Ptew>/Fgfrl1<tm1.1Ptew> PMID:19383940
- Prdx1: Prdx1<tm1Rave>/Prdx1<tm1Rave> PMID:12891360
- Hsd17b1: Hsd17b1<tm1.1(KOMP)Vlcg>/Hsd17b1<tm1.1(KOMP)Vlcg>
- Exoc6: Exoc6<hbd>/Exoc6<hbd> PMID:3960859; Exoc6<hbd>/Exoc6<hbd> PMID:16289749
- Dph6: Dph6<tm1a(KOMP)Wtsi>/Dph6<tm1a(KOMP)Wtsi>
- Wdr47: Wdr47<tm1a(EUCOMM)Wtsi>/Wdr47<tm1a(EUCOMM)Wtsi>
- Sgpl1: Sgpl1<Gt(ROSA)78Sor>/Sgpl1<Gt(ROSA)78Sor> PMID:17143286
- Retreg3 (reticulophagy regulator family member 3): Retreg3<tm2a(EUCOMM)Wtsi>/Retreg3<tm2a(EUCOMM)Wtsi>
- Xrcc5: Xrcc5<em1(IMPC)Ccpcz>/Xrcc5<em1(IMPC)Ccpcz>
- Ireb2: Ireb2<tm1Mwh>/Ireb2<tm1Mwh> PMID:15956281; Ireb2<tm1.2Mwh>/Ireb2<tm1.2Mwh> PMID:16283625; Ireb2<tm1Roua>/Ireb2<tm1Roua> PMID:21907140; 1 more
- Mettl5: Mettl5<em1(IMPC)Hmgu>/Mettl5<em1(IMPC)Hmgu>
- Atp6v1b2: Atp6v1b2<tm1b(KOMP)Wtsi>/Atp6v1b2<+>
- Nherf2: Nherf2<tm2a(EUCOMM)Hmgu>/Nherf2<tm2a(EUCOMM)Hmgu>
- Ercc2: Ercc2<tm2(ERCC2)Jhjh>/Ercc2<tm2(ERCC2)Jhjh> PMID:11950998
- Atp5mk: Atp5mk<tm1b(EUCOMM)Wtsi>/Atp5mk<tm1b(EUCOMM)Wtsi>
- Gapdh: Gapdh<M6Neu>/Gapdh<M6Neu> PMID:17874335
- Mgme1: Mgme1<tm1.2Lrsn>/Mgme1<tm1.2Lrsn> PMID:29572490
- Ppp1r15a (protein phosphatase 1, regulatory subunit 15A): Ppp1r15a<tm1.1Ajf>/Ppp1r15a<tm1.1Ajf> PMID:16478986
- Nmnat3: Nmnat3<Gt(3020)Tgen>/Nmnat3<Gt(3020)Tgen> PMID:24739386
- hem3: hem3/hem3 PMID:12955145
- Atp8b1: Atp8b1<em1(IMPC)Tcp>/Atp8b1<em1(IMPC)Tcp>
- Mettl16: Mettl16<tm1b(KOMP)Mbp>/Mettl16<+>
- Dock10: Dock10<tm1a(EUCOMM)Hmgu>/Dock10<tm1a(EUCOMM)Hmgu>
- Dusp3: Dusp3<tm1Srah>/Dusp3<tm1Srah> PMID:24886454
- Trf: Trf<hpx>/Trf<hpx> PMID:3681112
- Mocos: Mocos<em2(IMPC)Ics>/Mocos<em2(IMPC)Ics> PMID:35372998
- Rln3: Rln3<tm1(KOMP)Mbp>/Rln3<tm1(KOMP)Mbp>
- Hcfc1: Hcfc1<em1Poche>/Y PMID:35013307
- Synpo2: Synpo2<tm1b(EUCOMM)Wtsi>/Synpo2<+>
- Myo1e: Myo1e<Gt(ROSA)74Sor>/Myo1e<Gt(ROSA)74Sor> PMID:17143286
- Spta1: Spta1<sph>/Spta1<sph> PMID:14451913; Spta1<sph-ha>/Spta1<sph-ha>; Spta1<sph-2Bc>/Spta1<sph-2Bc> PMID:6841965; 4 more
- Slc6a2: Slc6a2<tm1b(EUCOMM)Hmgu>/Slc6a2<+>
- Myl12b: Myl12b<tm1a(EUCOMM)Wtsi>/Myl12b<tm1a(EUCOMM)Wtsi>
- Slc40a1: Slc40a1<tm1Nca>/Slc40a1<+> PMID:16054062
- Slc4a1: Slc4a1<tm1Llp>/Slc4a1<tm1Llp> PMID:8808627; Slc4a1<l11Jus51>/Slc4a1<l11Jus51> PMID:12955145; Slc4a1<tm1Ahc>/Slc4a1<tm1Ahc> PMID:8841202; 2 more
- Slc38a10: Slc38a10<tm1a(EUCOMM)Wtsi>/Slc38a10<tm1a(EUCOMM)Wtsi>; Slc38a10<tm2a(EUCOMM)Wtsi>/Slc38a10<tm2a(EUCOMM)Wtsi>
- Prkag1: Prkag1<tm1.2Mfor>/Prkag1<tm1.2Mfor> PMID:20881209
- Arhgap21: Arhgap21<Gt(RRR629)Byg>/Arhgap21<+> PMID:29212046
- Man2a1: Man2a1<em1(IMPC)Hmgu>/Man2a1<em1(IMPC)Hmgu>
- Rhbdf1: Rhbdf1/Hba<tm1(RHBDF1/HBA)Ajhs>/Rhbdf1/Hba<tm1(RHBDF1/HBA)Ajhs> PMID:17218265; Rhbdf1/Hba<tm1.1(RHBDF1/HBA)Ajhs>/Rhbdf1/Hba<tm1.1(RHBDF1/HBA)Ajhs> PMID:17218265; Rhbdf1/Hba<tm2Ajhs>/Rhbdf1<+> PMID:17218265; 1 more
- Prdx2: Prdx2<tm1Yu>/Prdx2<tm1Yu> PMID:12586629
- Tfeb: Tfeb<tm1a(EUCOMM)Wtsi>/Tfeb<+>
- Il10: Il10<tm1Cgn>/Il10<tm1Cgn> PMID:8402911
- Zfp950: Zfp950<Gt(ROSA)76Sor>/Zfp950<Gt(ROSA)76Sor> PMID:17143286
- Kit: Kit<W-3Bao>/Kit<W-3Bao> PMID:20536544
- Sptb: Sptb<ja>/Sptb<ja> PMID:6763106
- Col4a5: Col4a5<tm1b(EUCOMM)Wtsi>/Y; Col4a5<tm1b(EUCOMM)Wtsi>/Col4a5<tm1b(EUCOMM)Wtsi>
- Tmprss6: Tmprss6<msk>/Tmprss6<msk> PMID:18451267; Tmprss6<tm1Dgen>/Tmprss6<tm1Dgen> PMID:20200349; Tmprss6<tm1Otin>/Tmprss6<tm1Otin> PMID:22490684; 1 more
- Atp11c: Atp11c<em1(IMPC)J>/Y; Atp11c<em1(IMPC)J>/Atp11c<em1(IMPC)J>
- Chd2: Chd2<tm1b(EUCOMM)Hmgu>/Chd2<tm1b(EUCOMM)Hmgu>
- Snai2: Snai2<tm2Grid>/Snai2<tm2Grid> PMID:12149208
- Mvd023: Mvd023/Mvd023<+> PMID:21553221
- Deup1: Deup1<tm1.1(KOMP)Vlcg>/Deup1<tm1.1(KOMP)Vlcg>
- hem5: hem5/hem5 PMID:12955145
- Msn: Msn<tm1b(EUCOMM)Hmgu>/Y; Msn<tm1b(EUCOMM)Hmgu>/Msn<tm1b(EUCOMM)Hmgu>
- Miga2: Miga2<tm1a(KOMP)Wtsi>/Miga2<tm1a(KOMP)Wtsi>
- Il2ra: Il2ra<tm1b(EUCOMM)Wtsi>/Il2ra<tm1b(EUCOMM)Wtsi>
- Rgsc279: Rgsc279/Rgsc279<+>
- Il1a (interleukin 1 alpha): Il1a<tm1b(EUCOMM)Wtsi>/Il1a<tm1b(EUCOMM)Wtsi>
- Skida1: Skida1<tm1(KOMP)Wtsi>/Skida1<+>
- Fancd2: Fancd2<em1Tzh>/Fancd2<em1Tzh> PMID:31078270
- Kcne2: Kcne2<tm1a(EUCOMM)Wtsi>/Kcne2<tm1a(EUCOMM)Wtsi> PMID:25127743
- Aldh3a2: Aldh3a2<tm1a(EUCOMM)Wtsi>/Aldh3a2<tm1a(EUCOMM)Wtsi>
- Slc11a2: Slc11a2<tm1Nca>/Slc11a2<tm1Nca> PMID:15849611; Slc11a2<mk>/Slc11a2<mk> PMID:5427253
- Mtus1: Mtus1<Gt(RRA048)Byg>/Mtus1<Gt(RRA048)Byg> PMID:22200760
- Fkbp10: Fkbp10<tm2a(EUCOMM)Wtsi>/Fkbp10<+>
- Abcc2: Abcc2<tm1Ahs>/Abcc2<tm1Ahs> PMID:16611851
- Mir451a: Mir144/Mir451a<tm1.1Mjwe>/Mir144/Mir451a<tm1.1Mjwe> PMID:20679398; Mir144/Mir451a<tm1.2Doca>/Mir144/Mir451a<tm1.2Doca> PMID:20513743
- Tmcc2: Tmcc2<em1Tar>/Tmcc2<em1Tar> PMID:35563652
- Fbxo7: Fbxo7<tm1a(EUCOMM)Wtsi>/Fbxo7<tm1a(EUCOMM)Wtsi>; Fbxo7<tm1a(EUCOMM)Wtsi>/Fbxo7<tm1a(EUCOMM)Wtsi> PMID:30840666
- Wdr59: Wdr59<tm1b(EUCOMM)Wtsi>/Wdr59<+>
- Slc29a3 (solute carrier family 29 (nucleoside transporters), member 3): Slc29a3<em1(IMPC)Wtsi>/Slc29a3<em1(IMPC)Wtsi>
- Snx27: Snx27<tm1b(KOMP)Wtsi>/Snx27<+>
- Thrb (thyroid hormone receptor beta): Thrb<tm2a(EUCOMM)Wtsi>/Thrb<tm2a(EUCOMM)Wtsi>
- Kmt2e: Kmt2e<tm1Apa>/Kmt2e<tm1Apa> PMID:18854576
- Peds1: Peds1<tm1a(KOMP)Wtsi>/Peds1<tm1a(KOMP)Wtsi>
- Crabp2: Crabp2<em1(IMPC)Mbp>/Crabp2<em1(IMPC)Mbp>
- Dnm2: Dnm2<Rbc12>/Dnm2<+> PMID:28466468
- Fdx2: Fdx2<em1(IMPC)Rbrc>/Fdx2<em1(IMPC)Rbrc>
- Gabarapl2: Gabarapl2<tm1b(EUCOMM)Hmgu>/Gabarapl2<+>
- Hba: Hba<th-J>/Hba<+>; Hba<tm1Ney>/Hba<tm1Ney> PMID:12920035; Hba<b2(th)>/Hba<+> PMID:879556; 6 more
- Gmds: Gmds<tm1a(KOMP)Wtsi>/Gmds<tm1a(KOMP)Wtsi>
- Lmo2: Lmo2<tm2(cre)Thr>/Lmo2<+> PMID:19966810
- Ogdh: Ogdh<tm1e(KOMP)Wtsi>/Ogdh<+>
- Pdgfb (platelet derived growth factor subunit B): Pdgfb<tm1Cbet>/Pdgfb<tm1Cbet> PMID:7958863
- Stard13: Stard13<tm1a(KOMP)Wtsi>/Stard13<tm1a(KOMP)Wtsi> PMID:24652767
- Tiparp: Tiparp<Gt(ROSA)79Sor>/Tiparp<Gt(ROSA)79Sor> PMID:17143286
- Rpa1: Rpa1<tm1b(KOMP)Wtsi>/Rpa1<+>
- hem6: hem6/hem6 PMID:18780836
- Tlr4: Tlr4<tm1Aki>/Tlr4<tm1Aki> PMID:15826931
- Larp4b: Larp4b<em1(IMPC)Wtsi>/Larp4b<em1(IMPC)Wtsi>
- Kcnj11: Kcnj11<tm1b(EUCOMM)Wtsi>/Kcnj11<tm1b(EUCOMM)Wtsi>
- Asxl1: Asxl1<tm1a(EUCOMM)Wtsi>/Asxl1<+>
- Picalm: Picalm<tm1Towa>/Picalm<tm1Towa> PMID:22363754
- Dusp16 (dual specificity phosphatase 16): Dusp16<em1(IMPC)Tcp>/Dusp16<em1(IMPC)Tcp>
- Slc7a1: Slc7a1<tm1Rbmn>/Slc7a1<tm1Rbmn> PMID:9106662
- Tspo2: Tspo2<em1Muti>/Tspo2<em1Muti> PMID:32358067
- Elmod1: Elmod1<tm1a(EUCOMM)Hmgu>/Elmod1<tm1a(EUCOMM)Hmgu>
- Tfrc: Tfrc<em1(IMPC)H>/Tfrc<+>; Tfrc<Rbc6>/Tfrc<+> PMID:28466468
- Ubr7: Ubr7<em1(IMPC)Tcp>/Ubr7<em1(IMPC)Tcp>
- Ldha: Ldha<a-m3Neu>/Ldha<a-m3Neu> PMID:1644279; Ldha<a-m1Neu>/Ldha<a-m1Neu> PMID:8224816; Ldha<a-m1Neu>/Ldha<a-m1Neu> PMID:3595765
- Morc3: Morc3<tm1b(EUCOMM)Hmgu>/Morc3<+>
- Mcm3: Mcm3<tm1.1Geno>/Mcm3<tm1.1Geno> PMID:26456157
- Rnf10 (ring finger protein 10): Rnf10<tm1b(KOMP)Wtsi>/Rnf10<tm1b(KOMP)Wtsi>
- Add2: Add2<tm1Feb>/Add2<tm1Feb> PMID:10845937
- Npepps: Npepps<em1(IMPC)Hmgu>/Npepps<em1(IMPC)Hmgu>
- Dpy19l3 (dpy-19 like C-mannosyltransferase 3): Dpy19l3<tm1a(EUCOMM)Wtsi>/Dpy19l3<tm1a(EUCOMM)Wtsi>
- Golga5: Golga5<tm1b(KOMP)Wtsi>/Golga5<tm1b(KOMP)Wtsi>
- Sptbn2: Sptbn2<tm1b(EUCOMM)Hmgu>/Sptbn2<tm1b(EUCOMM)Hmgu>
- Zc3h11a (zinc finger CCCH type containing 11A): Zc3h11a<em1(IMPC)Mbp>/Zc3h11a<+>
- Klf1: Klf1<tm1Nimr>/Klf1<tm1Nimr> PMID:7753194; Klf1<Nan>/Klf1<+> PMID:19409822
- Bhmt: Bhmt<tm1b(EUCOMM)Hmgu>/Bhmt<tm1b(EUCOMM)Hmgu>
- Eml2: Eml2<tm1b(EUCOMM)Wtsi>/Eml2<tm1b(EUCOMM)Wtsi>
- Rrm2b: Rrm2b<Gt(OST85254)Lex>/Rrm2b<Gt(OST85254)Lex> PMID:15723268
- Chordc1: Chordc1<tm1Mbra>/Chordc1<+> PMID:25678499
- BC049715: BC049715<tm1b(KOMP)Mbp>/BC049715<tm1b(KOMP)Mbp>

Identifier: MP:0002874
Synonyms: decreased haemoglobin content; reduced haemoglobin content; reduced hemoglobin content
Parent terms: is a abnormal hemoglobin content
